# SOX4 (SRY-box transcription factor 4) (part 3 of 5)

Organism: Homo sapiens
Source: GTRD 20.06
Method: at least one ChIP-seq meta-cluster of the factor in the promoter, -1000 to +100 bp from the transcription start site

Bound genes, continued:
BTBD3-AS1, MED22, BTN2A3P, AC021180.1, ENSG00000168852, ZNF252P-AS1, EVPL, ATP5MG, IRF6, SAMD15, SNW1, MGME1, RBM20, RCAN1, POLA2, ENSG00000281469, NFE2L1, NCOA5, TTI1, ARL4C, RNF115, DSTN, ZRANB2-DT, CHD4, 7SK,
LINC02522, ZNRF1, SDC2, LINC00847, ZNF426-DT, MIR4734, ENSG00000234515, CTSA, ENSG00000267827, MRPL43, RCBTB1, H2BC26, RESF1, PSMD7, RUNDC3B, SUMF2, ECD, MIR5087, ENSG00000234323, THAP11, BYSL, C2CD3, AC087388.1, RRBP1, SPTLC1,
RACK1, VWA3B, DZIP1L, AC103949.1, CELF3, FMR1, GAB3, KMO, ENSG00000251131, APEX1, RELL2, ZC3H7B, AL449423.1, SDE2, ZNF24, RPL27P3, CDH18, CHSY1, STIMATE-MUSTN1, MIR1302-8, MAPK8IP1, MAP7-AS1, CSPP1, MAFK, MAP2K6,
ZNHIT3, PACSIN1, CHPF, HSPB7, CCDC124, CEACAM1, ZNF783, DDX49, ZNF221, MSANTD2-AS1, STT3B, TLR1, ENSG00000229922, CDC42EP4, ENSG00000231207, LRRC14, TAGAP-AS1, PIP4P2, DLG4, TUBA1B, AC006055.1, AL390728.5, ROSSALIND, TUBGCP3, MBTPS2,
SNHG32, RNU6-369P, FOSL2, RUSC2, DALRD3, TSC22D1-AS1, SLC9A1, AC078846.1, ITFG2, RBM18, HSP90AA1, BCAR3, ENSG00000252139, AMER3, LAMTOR3, MARCHF10, FKBP5, PUM1, ENSG00000275559, YTHDF2, RPL17, ATP9A, RTEL1-TNFRSF6B, AL354919.1, NHSL2,
ROR2, ALG9, CCNYL1, UFSP1, NTM, PFKFB3, DOCK5, MRPL22, AP001107.3, ZDHHC8, NELFB, DDX54, GSDMA, ENSG00000233547, FBXL9P, ENSG00000279369, WRNIP1, AC013726.1, AC001226.1, KLHL21, PIGF, ZKSCAN3, ENSG00000251445, EMC6, ZNF428,
ENSG00000272438, ANAPC16, SNORD58B, S1PR1, CIRSR, LOC105374971, TMEM101, CA11, TMEM147-AS1, PRH1-PRR4, SNORD45C, CTBP2, SP4, KRTAP2-3, PLOD3, EXD1, RREB1, USHBP1, NAA50, TBC1D1, AC011481.1, IL1B, CHD6, H2BC6, ENSG00000255443,
MACROD1, LINC01907, ENSG00000278963, TRIM22, H4C1, LINC01152, CDC37L1-DT, RNU6-178P, AQP11, P2RX5, KIF13A, DYNLT5, ENSG00000226819, ZNF652, NAT10, GSKIP, CFAP36, ZNF585A, H3-3B, KLK7, PTPRD-AS1, SNHG25, ZNF280D, GSDME, COG6,
ATP13A1, HOXA2, RHOG, FUS, ENSG00000279962, AC020659.2, PECAM1, LRRC20, ZNF189, REEP4, ZC2HC1C, ENSG00000236352, FLT1P1, TUBB3, TNKS2, LGALSL, SERPINB5, BAK1, MAPKAPK3, GCSAM, GABPB1, MAML3, NLK, AC104532.2, SESTD1,
ETV6, PHTF2, ENSG00000266904, PRDX2, ANKRD44, PHF14, TBILA, MRPL53, RARG, LOC124900375, HOMER2, ELOVL4, DFFA, AC246785.3, RPF1, GIT1, PDE4B, BAALC, ALDH1L2, SRSF9, ID2-AS1, NCOA1, TMED7-TICAM2, C9orf85, NDC80,
PRUNE2, PRRT3, OR12D3, RPL7AP80, ENSG00000280537, SMAP2, AC018653.1, ENSG00000230185, ILK, FNDC4, RNF130, ZFP37, AKT1, RAB7A, LINC02902, ENSG00000227492, ENSG00000267654, CST9, PHF21B, DDI2, KIAA0232, NOSIP, SYT12, ZMYND15, LOC124900268,
SRGAP1, MIR4470, ZNF284, CCNT2, ENSG00000258018, C2CD2, CALCOCO1, ZNF132, FAM20C, COXFA4L3, RNF217, IFI6, BRD2, CDAN1, BRCA1, ERG28, FKBP1B, TDRD9, SFPQ, RASAL2-AS1, ENSG00000273049, TAF10, ENSG00000259094, APC2, HDDC2,
MIR205HG, DYNC2I1, ZNF346, KIRREL1, MIR6070, RNU6-863P, SNORA37, DNAAF10, SNAI2, FBXL12, TMEM123, ENSG00000144785, HIP1R, AC009133.4, DAZAP2, SLX9, L3MBTL3, CEACAM19, IRF1, PGCKA1, MARCKS, ZNF75A, LENG8, TTC39C-AS1, PLPP5,
BCL11A, LOC101927609, SNRPC, CDK6, ENSG00000249085, AC003965.2, LINC00620, FOXA1, LINC02321, UBA6-DT, ZNF561, USP15, DLG1-AS1, LBHD1, BEND5, FAM20B, CCDC159, RC3H1, MAP4K4, MIR135B, ENSG00000204060, CRTC3-AS1, DLEU2, STK4-DT, AADACP1,
MAP1B, F2, RPL30P3, GRWD1, ATF5, ZNF641, KIF22, RBM5, CLN5, AL138760.1, ANTXR1, SEPTIN9, FPGT-TNNI3K, MIR762HG, ELMOD3, TAC3, IMPG1, JAK3, RNU6-869P, NFIX, PRKAA2, SFSWAP, ACSS2, ENSG00000224447, LOC105373974,
APOBEC2, NABP1, MYO1E, NNT, ADGRA2, FBXO44, DNPH1, LIPG, ADAM9, TRIM27, OTUD1, RPL21P18, PMEL, AC112220.2, THOC7, DHRS13, TMEM86A, CAND1, HSPA2, AC022364.1, FANCL, ENSG00000205622, ZNF574, MIR4252, ZNF181,
SELENOW, ENSG00000266969, PLA2G4D, ELK1P1, GFPT2, TMEM256, HECTD2, KIAA1671, CNGA1, KDM5D, NAGLU, ENSG00000269961, SFT2D3, AC144450.1, POLR2K, PTPN9, ENSG00000224032, UCKL1, ST8SIA4, COP1, TEDC1, B3GNT4, ALKBH2, ASAP2, ISG15,
DENND2B, RCC2, ADCY7, MAP3K8, PPP1R14B, WDR26, OXR1, RHOBTB2, SDHC, PRPF3, PSKH1, EIF2S1, ENSG00000258851, GGA3, LOC102724087, AC009495.2, CDC42BPG, HPS5, LRBA, SAMD11, TMSB4X, MIR4650-1, EGLN3, UBXN2B, PLEKHO1,
ABCF1, HECTD4, CXCL17, HSD11B1L, AC008914.1, TRAJ7, ZNF7, RDH10, AL359711.2, RNFT2, PALS1, MASTL, RPRML, TMED10, BMS1, FBXO15, IL5RA, KLHL12, LEMD1-DT, SV2B, GPR37, ENSG00000268107, VGLL4, PRORP, ISCA1,
AC074286.1, COL18A1, ENSG00000246889, C1S, KCNK2, DCBLD1, ZNF767P, EAF2, DLD, ENSG00000269590, TRIM13, SYCE3, PPP1R3D, CREB3L2, TAMALIN, DYNLT1, ZBTB4, UNC45A, B4GAT1, AC099524.1, NMD3, MIR3613, KLF6, NDUFB2, RAB13,
PUF60, CTSB, MTHFR, GPR180, AL390860.1, LINC01409, RND1, CAPS2, CMTR1, ACYP1, PMS2P7, ENSG00000145391, DCLK2, LOC100533643, ENSG00000261553, CCR10, RALY, AP5Z1, DPEP1, PTGES2-DT, AL356441.1, ALG5, RPL23AP8, PSMD1, HNRNPF,
TLCD1, NUDCD3, AP3D1, LINC02202, MIR301B, TM4SF1, ENSG00000264920, RWDD4, MARCHF4, RNPEPL1, DPH6, AC093249.2, ENSG00000265015, ANO6, CEP128, EMP2, UBE2Q2P6, PPP1R18, NR2C1, MRPL11, PGBD1, NIFK, MIR4754, FLRT3, KIAA0930,
GTF3C6, RPP14, PEG10, AL392172.1, RIT1, TRNT1, RAD50, RAB11B, DIPK1A, GRAMD1A, ASPSCR1, TIMM17A, EIF2S3P1, APIP, GNL3, BRAP, TWNK, SNAPC5, AL157888.1, TRAFD1, LSM2, CUEDC2, ALG1, WDR12, ENSG00000196096,
NINJ1, TNC, SDHAF3, TCF25, CIRBP, AC105105.4, RPPH1, NOP2, LOC105372480, DHX40, AC211476.2, GLO1, EIF3D, SNRK, SNCAIP, BTBD1, ARFGAP3, ENSG00000270412, SDK2, PAK2, RFESD, KANSL1L, LINC01852, ENSG00000271099, FOXF1,
CAPZA1, ENSG00000278513, GBE1, ENSG00000236269, AC016722.1, CANX, SPOCK2, COMT, PYGO2, GTF2IRD1P1, GTPBP3, UTP23, HSPA6, ZNF649, ATPSCKMT, MANF, ENSG00000275294, PRRC2C, SLC43A2, RPS6KA3, ROR1-AS1, RPS20P29, SNORA13, PPP1R12C, AL049775.2,
UBE2I, PARD6A, KAT6B, SAYSD1, RN7SL838P, AP5B1, ARL6IP5, SMIM30, XPOTP1, HLA-L, AC103952.1, ATG9B, DDA1, TKT, MCM8, GAS2L1, LINC03002, ANKRD1, ARHGEF11, LSM1, PNRC2, ZFYVE27, DHX33, CUTA, NFATC3,
PDXDC2P, ARL15, GABPB2, HYOU1, FCHSD2, EREG, USF1, ELF1, MIR587, YY1, DYNC2LI1, LINC02709, DPH6-DT, DYNC1LI1, POLR3A, MNMIP1, GNPDA2, ZBTB11, CBX2, ENSG00000213178, EXOSC3, TPM4, ENSG00000277188, ABHD4, HSD17B11,
PGRMC1, ATP6V1B2, ZNF232-AS1, ENSG00000174840, NR2F2, RNU6-380P, ZNF14, MYL5, FBN1, TBC1D10A, ACVR1B, FCRL4, EPC1, ENSG00000257303, ENSG00000230630, LOC101929106, MIR210HG, SHISAL2A, AC116025.2, AGPAT1, FRMPD4, CREBRF, TTC9, MARF1, MRPL19,
DPY19L4, AC092546.1, CNTRL, ENSG00000267278, CAV2-DT, DPYSL3, ADAT1, TBC1D19, CDK5RAP3, ZNF732, HAUS5-DT, SLC8B1, ENSG00000215878, TGIF1, HOMER3, GOSR2, Z93930.2, MKLN1-AS, NAA80, BUB3, UBAP2L, INO80B-WBP1, CDC40, SLC68A1, RIMS3,
TNS1-AS1, PKN2-AS1, RPL17-C18orf32, ENSG00000227141, SNRNP40, ARPIN-AP3S2, HOXB2, ARHGAP27, SEH1L, SNX17, LINC01144, RRAGC-DT, ZNHIT2, PATL1, TECR, TTC17, ENSG00000228293, EFEMP2, NUP88, NECAB3, ZIC4, POM121L2, UBQLN2, CFAP276, C11orf65,
SLC35F2, THYN1, FOXP4, PPP3R1, BTBD10, SACK1B, ENSG00000216523, AL049780.2, NACC1, CAGE1, ZNF134, LRRC71, KMT2B, ENSG00000258311, RAD9A, CMC4, DEPDC4, LOC107986277, ENSG00000226261, ADAT3, BAZ1A, ARMC2, SNRPF, RPL37P25, ARL8B,
ENSG00000278752, AL442128.2, ENSG00000279362, FAM131A, GYG1, LOC124903670, ADD3, SSR4, CCDC125, NRBP1, PARG, AQP1, ZDHHC17, ENSG00000282682, PHPT1, ZBTB8A, ASCC1, EPS15L1, DACT3, RNA5SP304, FBXO4, FURIN, TRGV5P, AP4S1, KNTC1,
CEP85L, PIWIL2, RPS2P21, ADAMTS1, SVOP, TOB1, KRT7-AS, ZNF84-DT, CRKL, PLLP, SMAD2, FAM185A, ENSG00000250778, GPR107, SGIP1, ATAD1, PRECSIT, KIF1C, NEK2-DT, AC022034.4, LOC105371062, PITX1-AS1, SNORA24B, ENSG00000230091, GAK,
UNC5B, RHBDF1, ENSG00000269514, GARIN5A, ACSF3, SEMA4C, CCT6A, GOT1, TMEM198, IFT80, AC016738.1, DAZAP1, LINC01429, CALB2, BCAN-AS2, GNL3L, TMED9, NUPR1, ZNF518A, CABYR, LMBR1, STUB1-DT, ERICH6, ATP6V1C1, ZMIZ1,
TENM2, AC108002.1, HGSNAT, CHD1, AL669970.2, AC084781.2, GPSM3, ATP1B2, TENT5C-DT, IPO13, METAP1, AL049794.2, U2AF2, MED27, UCHL5, THEM6, CLPTM1L, ZDHHC12, USP12, COX6B1, HOXA5, MTERF1, TMEM98, ENSG00000180071, RSPH1,
IMPDH2, TNRC18, FAM157D, CRTC1, TSPYL4, ENSG00000224616, NUTM2B-AS1, ACTG1P25, CNTFR-AS1, DDX19B, RRAGB, UBAC1, SLC37A3, RIC8A, SMAGP, TMEM192, ENSG00000260342, FBXW8, ENSG00000225407, TMEM62, ARID5B, RNF139, RUFY3, C1QTNF6, CASP1,
TNKS, XPO4, C9orf72, TGFBRAP1, ARSG, NDC1, RNF144B, ENSG00000202360, ZNF281, XRN2, TRDMT1, FYB2, TP53I3, MARCHF10-AS1, BBOX1-AS1, KIF21A, ZNF438, BCL2L2, AC034102.6, ABCA3, FKTN, ENSG00000260774, PATJ, CRYBA2, RABGAP1,
CENPA, A3GALT2, PHRF1, TRIM37, SHLD2, NFXL1, COX5A, AF131215.4, ZNF292, NME7, PRRC2B, TMEM131, MIR4295, AP000302.1, BACH2, IKZF5, STK38L, MIEN1, RWDD1, NUMBL, ENSG00000259459, HSPD1, LINC00504, EFCAB6-DT, NFKBIZ,
MIR548AU, RIC3, LRRC58, SYNE2, SAMD14, STX18, CHRNA3, LSR, VAMP8, LBR, SIRT4, VPS36, POLR1G, LRIG2, C8orf74, WDR83, ENSG00000250622, PEX5, ZSCAN2, FBXO16, RNASE1, AACS, FAM107B, ENSG00000274346, COMMD2,
IFT46, GRK6, RAF1, KATNB1, TGFBR1, AC091820.2, ERVK3-1, SPTB, HTATSF1, SIK2, BCL2L2-PABPN1, PGLS-DT, TESK2, P2RX7, EEF1AKMT3, DNAJB5-DT, TMEM107, TFIP11, AC090692.1, FAM169BP, DNAAF11, ENSG00000226900, CECR3, CBX5, ADPRS,
NUP153, MEMO1, RPN2, YKT6, IDNK, USF2, CEP120, ITGA6, ODR4, LOC124906209, LINC01179, BRD3OS, UGCG, ZBTB42, OR7A5, C1orf226, PLAA, CHST7, LINC01003, FAM167A, PIGM, SNX25, RAB3GAP1, RNU6-532P, AL513320.1,
NT5C2, TMC6, LILRP2, ENSG00000283143, DEDD2, AC064801.1, SHKBP1, MTRF1L, CFL1, BBS4, LUZP1, RNU6-237P, YY1AP1, MT-TQ, IGF2BP3, AC008083.3, ENSG00000254328, VPS4B, MECOM, TK2, ENSG00000271918, SMIM7, MMP25, SIRT3, MIR4674,
MAPK7, CDC23, ARFRP1, TTC9C, CUL3, PALLD, LOC124904411, TMA7B, KLF17P2, AL158152.2, PSMB4, RPL27AP2, REEP6, DNAJC10, SRSF1, LINC01126, PSMD3, SLC6A6, METAP1D, WDFY1, SVIL, AL133396.2, ENSG00000223635, REXO4, ILF2,
PGM2L1, POLD2, MARS2, HGS, WNT1, AIMP2, ENSG00000277782, DIS3L, ADGRA3P1, SAMD13, SPCS1, RNU6-1067P, ADGRF4, PPT1, RAB39A, PET100, ZNF774, CYTH1, CHCHD3, RNU6-293P, PLD1, SIDT2, GCK, ENSG00000283332, ABCD4,
PDE3B, NPFF, ZNF586, STK16, ZDHHC1, WDR81, LGALS2, RASL10B, NCAPG, TTLL9, THAP3, EDIL3, ANKRD42, UQCRB-AS1, PISD, ENSG00000268784, HMGN3-AS1, CYP11A1, TM9SF3, ZNF410, METTL21A, BRI3, TIPARP, MIR4449, TRAK2,
XPO6, BICRAL, FBXW2, CBR3-AS1, CHCHD4, B3GALT6, AC092687.2, AC002310.4, TSNAX, ZBED8, PTPRF, TRMT11, PIGT, FDPS, ENSG00000244301, TERC, RNVU1-3, EFS, RPS3, MZT1, NKTR, DENND4B, RPL34-DT, ENSG00000227398, ASB16-AS1,
CEP43, HPF1, GSTO1, ENSG00000223508, ZNF460-AS1, TPM1, JAZF1, FBXO21, ENSG00000232912, AC139887.3, AC243965.2, RGS12, AL353801.3, S100A3, MTFR1L, TAF1, WHRN, ZC3H7A, ALG8, ZBTB1, AL512488.1, MIR549A, LOXL2, LINC01816, ENSG00000271888,
ENSG00000234494, ENSG00000271576, LINC02688, TMEM258, ARHGAP33, TMEM154, NOC2L, APLP2, ENSG00000230530, SRGAP3, TEDC2-AS1, ZNF648, AL136982.7, GREB1, AL450345.1, MAP3K20, ENSG00000272282, LOC124904546, ATP6V1A, RNA5SP243, LOC107985640, SLC67A2, AP004609.1, ENSG00000253549, LINC01671,
RTL8A, GULP1, CD22, PI3, PGBD2, DRAM1, EGFLAM-AS1, GPBP1L1, ENSG00000267475, PCDHGC3, NUDT5, ENSG00000257531, ZC3H6, LSM10, SMAD1, SELENOF, FGFR1OP2, CA13, GDE1, PIGQ, IVNS1ABP, TAF15, SLC5A3, ZFYVE28, SGCB,
SQLE-DT, KIAA1958, SZT2, XRN1, ENSG00000228404, ENSG00000235944, MICB, TRIM5, INO80C, SLC8A2, NPR3, ENSG00000257405, PIN4, MOB1B, MAP7, TTYH2, MAD2L1BP, CRTAM, PSMC4, XXYLT1, MRPS35, SMG1P1, PIBF1, AL353052.2, USP46,
GPR176-DT, COL22A1, SMC5, SPIN3, PRKCE, MAP3K1, NSUN4, ENSG00000225807, KAT7, CRYZ, NADK2, ZNF462, AMDHD2, EMP1, PSMG1, FMN2, MYO1B-AS1, SERTAD3-AS1, AC112907.3, SLC1A5, ZMYND11, RNY4P30, ELF3, SUPV3L1, GPR3,
RPS4X, CLIP1, CPAP, ENSG00000228288, SKIC3, MIR4500HG, ODF2, OGFOD3, OIP5, TBC1D23, SUMO1, RNASEH2B, HARBI1, AL049597.2, MRPS30, KRT26, ENSG00000275693, CCNF, SEZ6, MEG3, NUCB2, MXD4, TACR1, ITGAM, AC005609.5,
DSC2, PLRG1, TRAPPC11, CCNG1, ZNF37BP, CSRNP2, SDCCAG8, TAT-AS1, TEN1-CDK3, FGF5, ENSG00000215286, ELOVL7, HAR1B, ATP1B3, AL162391.1, GMPPB, LEMD1-AS1, KCNA7, MKLN1, AC026691.1, LLPH, YIPF2, RN7SKP193, XKR4-AS1, AIFM1P1,
TNFRSF10B, NELFE, ENSG00000267591, ENSG00000245910, NFX1, GALNT11, CELSR3, ZNF565, GPRC5B, CXCL2, ACTR8, SESN1, AC027307.1, EEF1A1P25, COASY, ENSG00000280040, AC098934.4, USP34, ENSG00000231369, BTK, KPNB1, MPV17, PDE4A, MIR5684, LOC124901990,
SCAMP1, HSPA1L, ARHGAP4, GDPD4, IMP4, PDIA5, TFEB, ING1, PTCD3, MRPL41, ACBD4, ATP6V1G1, UBR1, ENSG00000259474, AL137856.1, TUBA8, NAA38, SPEF2, ATP6V0E1, NOD2, FLRT2, EPM2A, TNFRSF8, POLR1B, TMEM245,
CDC26, ENSG00000233483, ARHGAP42, AOX1, CSNK1G2, NIFKP1, ENSG00000232917, ZNF575, DPYS, CAPG, MRPL1, SCG2, AC062004.1, SLC35B4, FAM151B-DT, AC006238.1, MRPL51, IPCEF1, MTBP, NHERF2, FIP1L1, NTRK1, GLUL, ENSG00000270269, IK,
GATA2, LIFR-AS1, SGTA, COQ6, AL157904.1, ZNF721, CEBPB-AS1, DPY19L2, C4orf54, LINC02711, FAM111A, ZNF554, ZNF324, RXRA, ZNF436-AS1, TRABD2B, TNFRSF10B-AS1, AL139288.1, ECHDC1, AFG1L, FAM86DP, ENSG00000228512, STN1, LOC127814295, ENSG00000249755,
ZCCHC17, PRMT7, DENND11, PAX4, AC069209.1, LOC124900291, PRKAG1, HNRNPH1, GLI4, SERINC5, NUDT1, DYNLT2B, MIR4645, SNORD42B, RAD51C, FBXO28, ENSG00000223478, C16orf95, TTC12, RNU6-490P, AL445685.1, CCDC57, F11R, ULK3, MICOS13,
NFKBIB, DNAJC9-AS1, TPGS2, AL356310.1, ACKR2, TDRD3, GLI1, AC022916.1, MB, EDN1, ACOX1, RPS20P25, AL031665.2, ENSG00000256276, TSNAX-DISC1, ENSG00000234690, AC104113.1, LOC124903956, HCLS1, AC002470.1, GPX1, EVC2, WASHC3, MID1IP1, AC021439.1,
IFT20, SRD5A1, ATP6V1G2, UFL1, ENSG00000183586, ENSG00000231170, DCTN4, FOXO6-AS1, DCTD, RAD51D, ESRRB, POLR2E, PGGT1B, VOPP1, TIAM1, ENSG00000177337, TCF7L1, ARSK, PALM2, NSL1, EED, ENSG00000267282, RNU6-1272P, AC020910.5, SEMA4A,
PPIL3, UBE2C, UFD1-AS1, IMPA1, POP4, ZFYVE26, SNORC, ENSG00000251569, MIGA1, BAZ2B-AS1, ASIC3, RPS19, NUP62, OVOS2P, HASPIN, TRIM59, PNPLA4, CD34, ANKZF1, ENSG00000255236, UBAC2-AS1, ZNF461, CENPU, FYTTD1, MED26,
LGALS7B, HDAC4, FAAP24, LIF-AS2, OTULIN, MSH2, AL358115.1, ENSG00000255790, AL672277.1, ME1, ATP9B, DSE, ENSG00000231822, SNORD58A, ZBED6, RPL37A, RABEP1, HOXC10, BLOC1S2, ZGRF1, LOC122526780, BANF1, UGP2, PDGFRB, MTFR1,
ENSG00000219329, ENSG00000241146, COBLL1, ACP3, ENSG00000264300, RBPMS, SPRY4, SLC49A3, PSMA1, RBM15B, ENSG00000205534, PJVK, ARMC8, TCAM1P, MISO1, ENSG00000237436, VDAC1, OGDH, UBL7, PPA2, ENSG00000111850, C6orf89, ATG16L2, VGF, CDC42BPB,
SRGAP2, AJ003147.2, AL355482.1, DDX39B-AS1, BLOC1S5, MIR4672, KIF14, LOC124903667, AASDHPPT, LINC02733, ARHGEF16, WBP1, ENSG00000233396, ARL1, CPOX, BRK1, EXOSC7, USP42, RAD51B, ENSG00000247570, OAF, RFX3, FOXO3, AC087439.1, LSM4,
AC009093.6, TRMO, IL1R1, HIPK1, LCLAT1, KMT2D, CD2AP, ZFAND6, MIR4425, MATCAP1, LOC100507053, ZNF213-AS1, PIGK, YWHAZ, CEBPG, KRT8P12, ENSG00000232756, ENSG00000279140, MMP24OS, TBC1D10C, LRRN3, DNA2, TPGS1, DGCR5-1, PCSK1N,
FABP6, CDKN2D, AVPI1, GRIA1, TRIM32, TMEM255B, RSL24D1, AL391069.3, LOC100422267, ENSG00000166848, GNPDA1, RAB24, FAM13B, CDH23, LOC100289230, ENSG00000274798, RABGEF1, PARP16, S100A4, DNM2, ERMAP, ENSG00000266149, INPP5E, MGLL, ENSG00000248215,
FDXR, PEX11B, ENSG00000229666, LETM2, HMOX2, FGFRL1, ZBED4, ENSG00000272205, GCA, ENSG00000279799, ABCB1, SUOX, ENSG00000203441, KRT86, ZNF430, CEP70, TSSK6, NDUFA13, TEC, MOCOS, RAB11A, LRRC52-AS1, C2orf42, MRPL52, MRPL34,
MYO18A, TM4SF1-AS1, GALT, AC087392.5, MIR3165, NISCH, HACL2, SEC22C, SPATA6L, MYL12B, SLC4A5, ANKAR, POM121, MMS19, ERCC1, FNBP1L, DGAT2-DT, DTWD1, APMAP, SOCS1, MYOT, ARHGDIB, APPBP2, SLC12A2, GOLGA2P11,
ENSG00000251614, OBI1, PGAP3, RCAN2-DT, AL021878.2, KIF20A, ENSG00000242770, ZNF317, NDUFAF8, RPL27A, LIFR, NPM3, MATCAP2, PRRT2, FBXO45, ZNF234, C9, MTCL3, TMEM187, FBXL4, UBE2Q2P7, TP53INP1, ENSG00000205682, NPM1, SF3B2,
PAIP1, PIAS2, RNU2-10P, EZR, NEK9, FAM120AOS, AL670729.2, ADA, AC062015.1, LINC01347, SNORA50C, CCDC150, QTGAL, ZNF484, MIR4676, CNP, CERS3, CBFA2T3, ENSG00000283533, RNF216, ELAC1, AC023790.2, CCDC146, INCENP, TMEM267,
RPS18, PAQR5-DT, TMEM167A, CCN2, EVA1A-AS, ZNF524, IKBIP, ENSG00000227028, ENSG00000267173, PPP1R1B, FAM89B, ZSWIM8, MISP, RASSF3, FYN, TRMT1L, ZNF608, THAP7-AS1, SFXN3, ENSG00000260519, ZNF304, INTS12, PARS2, FBXO41, ENSG00000261832,
VPS53, HAP1, ARHGEF1, SSC5D, ABCC10, NNMT, AIDA, TCEA2, PRPF40B, CSKMT, SLC25A4, RPP30, CNOT2, CDRT15P3, NIP7, ENSG00000274874, TSGA10, AC005779.2, AC017083.1, NUP214, HSPA4L, ENSG00000283519, MON2, C14orf93, TRAPPC2B,
ZNF503, ARPP19, PRSS22, AZI2, FHL1P1, KDM6B, NR6A1, MEPCE, SYNGR4, TFIP11-DT, GSR, LTF, DR1, LRP10, OSTM1, LMAN2L, ENSG00000281571, PADI4, ZNF8, DNAAF19, UBE2L5, ATM, ENSG00000267661, KCTD2, ENSG00000238224,
PLS1, PSIP1, GH1, HNRNPL, DYM, SLC16A5, ELL, UNK, MIR933, ZFHX4, MESP1, ZNF211, TACO1, EDA2R, SH3BP2, RNF32, SIX2, ABCE1, EMILIN1, RPL13P5, TTF2, FOXG1, CLIC4, COX10, ITSN1,
STAP2, NCBP1, RASSF8-AS1, ZBTB14, HES2, OLFML2A, ARMC6, LTBR, MIR130A, PCDHGA12, GBP6, ANKRD46, CYBC1, PRDM8, RNY3, RGS3, RNU6-1, COMMD8, C19orf47, ZC3H15, C8orf33, ENSG00000270177, RAMP1, ENSG00000263370, TASOR,
NDUFA11, IRAK1BP1, TMEM65, COQ4, PTPN14, INSYN2A, AUH, ANAPC13, MMP7, TXNL4A, LPGAT1-AS1, STXBP3, SEC22A, NCKIPSD, PRKCZ, COX6C, PSMB9, SOD2, TSC22D3, DLGAP5, INPP5F, SLC1A4, ENSG00000176124, GEMIN7, AP000785.1,
BAG3, DDX46, LAMA4, TTLL6, ZNF549, ABHD11, SIGMAR1, TMEM41B, SUGT1, BSG, AL357314.1, CHST4, COL12A1, ENSG00000271849, MBOAT2, AL121790.2, MIR6508, ITGA10, MIB1, TMEM121, ENSG00000197912, AL161729.1, FAM174C, GINS3, ENSG00000235513,
AC114956.3, LOC105376060, ACTA2, HIGD2A, SLC38A7, TRAPPC8, ARL5B, AC091212.1, MFN1, PTPDC1, LINC02611, DNAJC17, ZNF121, LNCOC1, DONSON, METTL6, ENSG00000226386, IFT74-AS1, MXRA7, USE1, INPP4B, RPS15, LOC100996660, EIF4EBP2, AC005288.1,
GLMN, CYB5R3, ARVCF, EFTUD2, THUMPD1, GMDS-DT, DAPP1, ENSG00000258689, PNMA1, B4GALT1, ZNF503-AS2, ENSG00000283208, CISH, TSHR, WIF1, PON3, WDR7, RPIA, MVD, VMA21, WDR18, ITGA3, RPL21P87, GTPBP8, NDUFV2-AS1,
BCKDHA, INTS11, ENSG00000228350, ZNF396, NUP58, PIK3R5, PRSS12, TIAF1, ENSG00000231294, EIF2S3, RNA5SP442, MTMR10, BAG6, CRYBA1, ENSG00000273596, IDH2, GCC2, MRPL35, ZNF350, AC008608.2, SDR39U1, ENSG00000241690, CHD7, EIF5B, CAMK1,
AC114803.1, SORD, ENSG00000271714, RHOC, CD63, CLCN7, KHDC4, RPL7AP3, ZNF789, ZFAND3, DARS1, ENSG00000259784, PON2, CDKN2A, EPPK1, STIL, TRMT5, TRMT6, MRPL9, DHH-AS1, ENSG00000279259, RCHY1, SH3BGRL3, ZNF175, HBEGF,
RNY4P37, HS6ST1, KGD4, SUN1, ZNF385D-AS2, IRF2, SLC16A7, PLEKHJ1, AC098828.2, ZNF582, TTLL7, ZNF92, ENSG00000253570, ENSG00000280331, CBFB, SMCO4, TMEM183A, MRTFB, DMTF1, CD109-AS1, SPRED3, CPPED1, PTGIS, GLIS3, XNDC1N,
ADGRE3, ACSM1, AC008897.2, WDR70, EPB41L1, AL121985.1, ENSG00000228265, ABCG1, SNORD1C, GTF2A2, TBC1D15, TOR1A, NOL7, DDX59, UBIAD1, ENSG00000264575, ITPRIP, BARD1, F5, AC012065.1, RPL26L1-AS1, SIPA1L1-AS1, DBF4, JADE1, LNCTAM34A,
GAL3ST4, GAS7, AXL, SSH3, GYPC, TMEM160, WAPL-DT, PAPOLG, ENSG00000255513, SYS1-DBNDD2, PDE5A, NKAIN1, NXPE3, INKA2-AS1, RBM10, YBEY, MYO1C, ATAD3B, NAT1, BCAT2, SNAP25-AS1, BBLN, AC008395.1, TEP1, MAP4K5,
RRM1, ENSG00000269954, MRGBP, SPATA2L, ZNF551, AC090607.5, ENSG00000267340, RNU6-560P, MIR591, TPRXL, TBP, SCN4B, RNA5SP89, DROSHA, SLC7A6, WDPCP, ENSG00000224128, ANGEL2, AKT1S1, CACNG2, ENSG00000260219, ANO8, ENSG00000259983, GFAP, DKK3,
ENSG00000253330, ANTKMT, LINC00939, KATNAL1, CEP95, HHIP, RAPGEF4-AS1, ZFP36, ENSG00000261348, AAR2, SGMS1, LINC03022, VIRMA, SNORD95, SALL2, FAM47E-STBD1, DUS1L, ZNHIT6, DCXR, CSF3, HOXB13, AC011518.1, DNAL1, ENSG00000254333, PDZD2,
AL031275.1, TSPAN33, LACTB2-AS1, MIR211, HSD52, AC005786.2, IDH1-AS1, ZDHHC22, ENSG00000270607, ENSG00000225011, NFATC2IP, MIR4323, LOC105369728, SULT1C4, RDH11, TBK1, SLC39A10, THSD7A, GNS, CHMP3, THSD4, FBXL3, ENSG00000269038, ZNF248, ZNF496,
ARHGAP11B-DT, RNVU1-15, ALKBH3-AS1, DRC9, GPR160, LRRD1, DCTN2, STK25, NOL11, NEMF, AL161668.1, GSS, MIR4733, IRX5, PLOD2, HOXA13, RAB2A, PYROXD2, RAP2A, ACSL4, UBXN8, RBFA, CSHL1, DBP, POLR2I,
NUP37, RCN1, ENSG00000258704, CAND2, POMT1, ENSG00000229068, CHN2, PA2G4, GPC2, SELL, RN7SL26P, AGPAT2, ENSG00000254635, EIF1AX, FXYD5, OAZ1, H4C13, H2BC18, AP003680.1, WDR31, SMAD3, ZNF526, PIK3R1, MIR638, KCNG4,
MAPT, MRPL46, PDLIM5, RNF215, LINC02168, ASAH1, ESYT2, RFX2, USP33, ENSG00000278237, CFAP100-DT, SASH1, NEMP2, PI4KB, MTPAP, TNFRSF10D, SAMD4B, RARS2, TBCC, VDAC2, CDC5L, FADS1, ENSG00000267676, RPL10P15, ENGASE,
DGKG, IFI30, ARB2A, AC015936.2, POLR2C, PCBP4, ATG2A, NSRP1, ARHGAP45, ENSG00000257433, CBLN2, HARS2, HCFC1, EWSAT1, ENSG00000215440, SNX30, AL451007.2, ATN1, LGR6, CPSF6, SUPT7L, FGF14-IT1, MCM3AP, RN7SL653P, ERO1B,
FAM117A, AC092468.1, ZNF594, SPIN1, HSP90B1, AC099314.1, ST6GALNAC6, KLF11, ENSG00000253669, CEP135, MAP3K20-AS1, GFOD1, MINPP1, SAMD9, ENSG00000248278, BLZF1, CBX3P10, KATNAL2, JRK, PABPC1, AC120498.9, RNF17, ENTPD7, PKIG, AC005324.5,
MYO9A-AS1, ENSG00000280032, HSPBP1, CDC34, LINC01304, SNHG31, APRT, ADPGK-AS1, RPL23A, LOC105372253, RNU6-386P, ENSG00000254010, SSBP4, LRPPRC, ATP8B1, NUTF2, JPX, KSR2, LOC100288637, PGBD4, PLAC9, VPS4A, NLN, TAF9, KAZALD1-DT,
SNX24, CLEC9A, ITPR2, RP9, TMEM109, CPSF3, TDRKH-AS1, MANCR, SRR, FTCDNL1, PHB1, ENSG00000237021, RAB6A, PLPP1, TCF4, LINC00667, RNF19A, RNU6-1160P, MIR4797, BCL3, SEC1P, CROCCP2, MIR4638, MRPL13, FAM199X,
SERF2, CYLD, HILPDA, OCIAD2, CNPY2, ACER2, SCML2, AC010997.3, RSPH3, CATIP, TUBB2A, LINC02112, SCAT8, AARS2, RXFP3, STT3A-AS1, SPOP, CLK3, EHD3, NDUFB7, MIR647, TTC4, IFT70B, HOXB3, ING4,
ERBIN, GOLGA4, TATDN1, ENSG00000124593, MYCL-AS1, HERC5, ATP6V0A1, ENSG00000270761, CS, ANK2, DNAH11, ENSG00000237054, STAG3L5P, CIB2, AF213884.3, ENSG00000272853, ENSG00000231643, ENSG00000223519, SGF29, COPS6, LHPP, SSX2IP, MIR3929, NFATC1, LINC02453,
UTP11, BRD9P1, ENSG00000272762, SAV1, MRPS18B, EIF3G, LOC101928796, ENSG00000237854, HELLS, ENSG00000254275, MIR3912, KANSL1-AS1, CNOT10, MED28-DT, IGLVIV-65, UGDH-AS1, PUM2, MIR193A, SHF, AC025370.1, CAB39, ATP2B2, C1orf74, EFNA5, SLC44A1,
M6PR, LONP2, DNMT3A, STOML2, MIR3935, TAGLN2, RNU6-425P, MAD1L1, UBQLN1-AS1, ITGB1, LOC100128770, ZNF271P, AP001267.1, UBE2L6, COA4, FGD6, ENSG00000255270, BRF1, SLC25A12, BCL7B, CFAP221, CREB5, GALM, EXO1, EHBP1,
ARL10, ENSG00000206417, SLCO2B1, AL033384.1, ENSG00000264538, GTF2E2, ABT1, ATP1A1, ENSG00000270024, SLC39A8, PIAS1, HLA-DMB, ERCC6L2, BOC, TRIM24, BCLAF1, PASK, MRS2, MIR7845, TMEM135, NRDE2, AC004803.1, CARMIL3, KCTD9, LRCH3,
FALEC, TTC39C, KTN1, RDH14, TADA3, THRB, ENSG00000228261, RNA5SP334, COXFA4, EEPD1, SNORD14E, SLC25A38, TCN2, PBX3, IL12B, ARK2C, ERCC5, MIR130AHG, TMA7, PAXBP1, NAV3, VEZT, IL15, SNRPD3, UBE2J2,
TSC22D2, MIR3646, THNSL1, BMS1P4-AGAP5, SORCS2, BPHL, AL591222.1, AC134043.2, MAMSTR, ENDOV, UBOX5, UBE2F-SCLY, SLC6A9, UBQLN1, CNBP, TIGD7, AC026401.1, ENSG00000282527, Telomerase-vert, LOC124902280, PRDX5, CPNE8, BIRC7, ENSG00000266933, SYMPK,
HOXC9, UBE2B, TMEM260, FOXS1, MPHOSPH9, CLPTM1, ENSG00000279036, PDHA1P1, KIFC2, ENSG00000225039, AC099508.1, FTX, ENSG00000265428, MINCR, TRMT13, TAB1, PACSIN3, ENSG00000232407, ENSG00000253660, TMEFF1, SKP2, ESPNL, B3GALT9, RYR3, UBB,
LOC124902108, ABTB3, IBTK, RNY4, MALSU1, OCIAD1, ENSG00000238225, ENSG00000260093, ELANE, COQ8B, ENSG00000268279, CATSPERG, MTIF3, AC004584.3, SMIM15, TREM1, PDCD6, AC114956.1, B4GAT1-DT, IGFBP2, INO80, ENSG00000258086, LENEP, TEF, KLHL22,
ZNF74, AC018552.3, PDAP1, HTRA4, KREMEN2, LINC02029, PLXDC1, SMG5, LDHB, POPDC1, ENSG00000280422, ARHGAP31-AS1, RNU6-821P, SART3, PAM16, FARP2, DEPDC1, COX8A, STX8, ENSG00000249593, SNX18, TICAM2, PWWP2A, RNU6-9, AC079949.2,
FAXDC2, ENSG00000279322, DYNLL2, ZSCAN23, MFSD1, CHIT1, EIF2B3, AP2A2, TRIM62, C1orf116, AIF1L, SF1, PLA2G4B, ENSG00000235497, TFPT, ATP8A2, DNAJB9, CCDC127, ENTPD3-AS1, GPR173, TET3, MB21D2, FRG1, ENSG00000237980, BICDL2,
LNC-LBCS, ZC3H11A, ZNF501, ARL16, SLC39A6, SEPTIN7, TATDN3, SLC9D1, MCTP2, PRDX1, ENSG00000280671, COG4, TBX3, DEFB135, DENND3-AS1, EPHA2, BSCL2, ENSG00000231793, ADAMTSL2, EEF1AKMT2, MATK, NHSL1, WNK1, CARMIL1, SERPINB13,
USP46-DT, PHYHD1, ENSG00000215154, JAGN1, KRAS, ENSG00000145979, MIR5696, MROH6, OTUB1, POLG2, CFLAR-AS1, ENSG00000257800, ENSG00000230021, PUS7L, CDIPTOSP, ZNF391, ENSG00000274605, RSBN1L, LINC00680, TMEM51, C11orf98, TRIM46, AF131216.4, EXOSC1, ENSG00000234193,
MIR548AL, DAO, TCTN1, RN7SL1, DDHD1, AP005273.1, SNX25P1, TSPAN31, ENSG00000270987, LRRC78P, FA2H, RHBDD2, DCAF8, DDX23, DOLPP1, PPP1CA, TMEM185B, RAC1, ENSG00000279302, ESS2, GPN2, YWHAH, PRKCSH, SMAD4, LOC105374235,
ENSG00000259171, POU2F3, MT-ND4L, CZIB-DT, PTGS2, AC087276.2, AL589935.1, NAPA, ENSG00000254860, TBCD, RRP36, PCNX1, ADGRE2, AC008522.1, BBOX1, MIR4453HG, AC007491.1, LINC00261, ZNF76, PPP1R42, ENSG00000232104, MIR6515, LARP7, HUS1, ALG11,
TAOK3, TRADD, NANOS3, RBM14, KDSR, AC073530.1, ARHGEF39, UBE2K, CD86, UPF1, ZNF543, ENSG00000246560, TMEM232, ANXA8, ENSG00000261067, ANXA2R-AS1, C10orf67, JADE2, LOC105274304, ZBTB18, MIR22HG, JPH2, LOH12CR2, THAP10, MTCL2,
ENSG00000253865, CCM2, ZC3H12C, LOC646012, MGST3, TMOD3, NOL8, BNIP3L, LOC124907890, ENSG00000259242, VWA8-AS1, ENSG00000275198, ZNF513, ENSG00000283590, TSSK3, VCL, FLNA, ENSG00000273155, PNPLA6, TNS2, CLUH, DEPDC5, MGAT1, MIR3185, MORN1,
PCOLCE-AS1, ZNF726, MARCHF3, CMTM4, H2AC15, HCP5, LRRFIP2, ARID3A, LOC105372165, ZW10, GPI, CSTA, LPIN2, AL031118.1, SQOR, EMC10, UQCRH, PRKCQ-AS1, ENSG00000260281, ENSG00000154874, OSBPL11, CEACAM16-AS1, ID3, SERBP1, HNRNPDL,
PCOLCE, TAX1BP1, ENSG00000120341, STAM2, ZNF35, ENSG00000232298, HNRNPM, DZIP1, OSGEP, SPATA7, ENSG00000241907, AL353708.3, HSPE1-MOB4, MCM7, NFYC, IFT57, SPNS1, AC015819.2, RNVU1-19, CDC7, ENSG00000279908, PLSCR3, HDAC9, PPM1D, CADPS,
DSP-AS1, PEAK3, TMEM203, BATF3, TSC22D4, LTB4R, SERINC4, NXT1, ZNF766, ACSS1, IQCK, ZNF600, CCNG2, GCDH, ACTR3-AS1, AL442067.1, NBEA, PPP2CB, MLX, ENSG00000251550, GNG10, NOLC1, ENSG00000271980, AP1AR, CASKIN2,
METTL13, RASAL1, CYB5D1, ADGRA3, HSPB2-C11orf52, NECAP1, AC090844.2, THAP8, NTAQ1, LRRC49, UNKL-AS1, SELENOI, PSMA2, WNK3, TAS1R1, LINC00851, C2, ENSG00000233058, POLR3E, SH3BP4, FAM221B, H1-5, LINC00574, ATAD2B, ATG13,
SNORD118, STX3, EDIL3-DT, NCAPD3, RARS1, KRTAP3-1, NUDT4, RAP1GAP2-AS1, TIMM9, CREM, MIR5588, GPC6, SNAPC3, KLF7, AC040914.1, ENSG00000279489, IARS1, ARMC3, HADHA, MIR3661, ENSG00000265342, RPS26, PDXK, ENSG00000244513, FAN1
